Organism: Drosophila melanogaster
Source: Gene Ontology annotations
Aspect: molecular function
Evidence codes: IBA biological aspect of ancestor; IEA electronic annotation; IMP mutant phenotype

Genes annotated directly (2):
- trr (trithorax-related): enables, IMP PMID:35853502; IBA
- Lpt (Lost PHDs of trr): enables, IMP PMID:35853502; IEA; IBA

GO term: histone H3K4 monomethyltransferase activity
Catalysis of the reaction: L-lysyl4-[histone H3] + S-adenosyl-L-methionine = H+ + N6-methyl-L-lysyl4-[histone H3] + S-adenosyl-L-homocysteine. This reaction is the addition of a single methyl group to the unmethylated lysine residue at position 4 of histone H3, producing histone H3K4me.
Identifier: GO:0140945
Synonyms: histone H3K4 monomethylase activity; histone lysine N-monomethyltransferase activity (H3-K4 specific)
Parent terms: is a histone H3K4 methyltransferase activity
